# hsa-let-7e

Organism: Homo sapiens
Source: Harmonizome dataset TargetScan Predicted Nonconserved microRNA Targets
Set type: microRNA
Association: target gene-microRNA associations predicted using nonconserved miRNA seed sequences
Measurement: association by computational motif search

microRNA let-7e. microRNAs (miRNAs) are short (20-24 nt) non-coding RNAs that are involved in post-transcriptional regulation of gene expression in multicellular organisms by affecting both the stability and translation of mRNAs. miRNAs are transcribed by RNA polymerase II as part of capped and polyadenylated primary transcripts (pri-miRNAs) that can be either protein-coding or non-coding. The primary transcript is cleaved by the Drosha ribonuclease III enzyme to produce an approximately 70-nt stem-loop precursor miRNA (pre-miRNA), which is further cleaved by the cytoplasmic Dicer ribonuclease to generate the mature miRNA and antisense miRNA star (miRNA*) products. The mature miRNA is incorporated into a RNA-induced silencing complex (RISC), which recognizes target mRNAs through imperfect base pairing with the miRNA and most commonly results in translational inhibition or destabilization of the target mRNA. The RefSeq represents the predicted microRNA stem-loop. [provided by RefSeq, Sep 2009] (NCBI Entrez Gene Database, 406887)

Genes (130):
- PRR23A (proline rich 23A)
- ESR2 (estrogen receptor 2)
- ARG2 (arginase 2)
- ZCCHC9 (zinc finger CCHC-type containing 9)
- VIRMA (vir like m6A methyltransferase associated)
- PARS2 (prolyl-tRNA synthetase 2, mitochondrial)
- SIGLEC14 (sialic acid binding Ig like lectin 14)
- ZBP1 (Z-DNA binding protein 1)
- CYP4F2 (cytochrome P450 family 4 subfamily F member 2)
- FMO4 (flavin containing dimethylaniline monoxygenase 4)
- PLPP5 (phospholipid phosphatase 5)
- ABT1 (activator of basal transcription 1)
- ATG10 (autophagy related 10)
- TNFSF10 (TNF superfamily member 10)
- ZNF343 (zinc finger protein 343)
- ZNF10 (zinc finger protein 10)
- POLQ (DNA polymerase theta)
- C18ORF21
- PUS7L (pseudouridine synthase 7 like)
- IL22RA1 (interleukin 22 receptor subunit alpha 1)
- ZNF215 (zinc finger protein 215)
- SIGLEC5 (sialic acid binding Ig like lectin 5)
- RBM19 (RNA binding motif protein 19)
- DOK3 (docking protein 3)
- ZNF763 (zinc finger protein 763)
- ZNF792 (zinc finger protein 792)
- POM121L12 (POM121 transmembrane nucleoporin like 12)
- FAM20A (FAM20A golgi associated secretory pathway pseudokinase)
- RPL36A (ribosomal protein L36a)
- LHCGR (luteinizing hormone/choriogonadotropin receptor)
- DDTL (D-dopachrome tautomerase like)
- ST7L (suppression of tumorigenicity 7 like)
- TSEN34 (tRNA splicing endonuclease subunit 34)
- PLA2G2F (phospholipase A2 group IIF)
- CRTAM (cytotoxic and regulatory T cell molecule)
- RMI2 (RecQ mediated genome instability 2)
- TMEM144 (transmembrane protein 144)
- BTN2A1 (butyrophilin subfamily 2 member A1)
- STAG3 (STAG3 cohesin complex component)
- SDR42E1 (short chain dehydrogenase/reductase family 42E, member 1)
- CTPS2 (CTP synthase 2)
- AMACR (alpha-methylacyl-CoA racemase)
- SSX5 (SSX family member 5)
- MRM1 (mitochondrial rRNA methyltransferase 1)
- SSX4B (SSX family member 4B)
- SSX4 (SSX family member 4)
- MUC4 (mucin 4, cell surface associated)
- FNDC9 (fibronectin type III domain containing 9)
- STARD4 (StAR related lipid transfer domain containing 4)
- IFT80 (intraflagellar transport 80)
- SLC25A40 (solute carrier family 25 member 40)
- PARP16 (poly(ADP-ribose) polymerase family member 16)
- PKD1L2 (polycystin 1 like 2 (gene/pseudogene))
- RGPD6 (RANBP2 like and GRIP domain containing 6)
- RGPD8 (RANBP2 like and GRIP domain containing 8)
- AGXT2 (alanine--glyoxylate aminotransferase 2)
- VPS33A (VPS33A core subunit of CORVET and HOPS complexes)
- RFT1 (RFT1 glycolipid translocator homolog)
- SSX7 (SSX family member 7)
- SPRYD7 (SPRY domain containing 7)
- RGPD5 (RANBP2 like and GRIP domain containing 5)
- CD80 (CD80 molecule)
- ZNF587 (zinc finger protein 587)
- RPL34 (ribosomal protein L34)
- ROBO4 (roundabout guidance receptor 4)
- GPIHBP1 (glycosylphosphatidylinositol anchored high density lipoprotein binding protein 1)
- TRMT10A (tRNA methyltransferase 10A)
- DIP2A (DIP2 acetate--CoA ligase A)
- MMS22L (MMS22 like, DNA repair protein)
- H2BC18 (H2B clustered histone 18)
- UGT3A1 (UDP glycosyltransferase family 3 member A1)
- PRIM2 (DNA primase subunit 2)
- STARD9 (StAR related lipid transfer domain containing 9)
- AGBL1 (AGBL carboxypeptidase 1)
- XG (Xg glycoprotein (Xg blood group))
- MC2R (melanocortin 2 receptor)
- TEPSIN (TEPSIN adaptor related protein complex 4 accessory protein)
- FBXW4 (F-box and WD repeat domain containing 4)
- DYNC2LI1 (dynein cytoplasmic 2 light intermediate chain 1)
- KIF27 (kinesin family member 27)
- ZNF268 (zinc finger protein 268)
- ODF2L (outer dense fiber of sperm tails 2 like)
- MAN2A2 (mannosidase alpha class 2A member 2)
- PABIR3 (PABIR family member 3)
- ZC3HAV1 (zinc finger CCCH-type containing, antiviral 1)
- TMEM132E-DT (TMEM132E divergent transcript)
- DARS2 (aspartyl-tRNA synthetase 2, mitochondrial)
- SUOX (sulfite oxidase)
- BLOC1S1 (biogenesis of lysosomal organelles complex 1 subunit 1)
- C3orf38 (chromosome 3 open reading frame 38)
- CASZ1 (castor zinc finger 1)
- ZNF417 (zinc finger protein 417)
- ZNF577 (zinc finger protein 577)
- USB1 (U6 snRNA biogenesis phosphodiesterase 1)
- PLCXD1 (phosphatidylinositol specific phospholipase C X domain containing 1)
- KRT5 (keratin 5)
- NOTCH2NLA (notch 2 N-terminal like A)
- CCL16 (C-C motif chemokine ligand 16)
- NUGGC (nuclear GTPase, germinal center associated)
- CDIN1 (CDAN1 interacting nuclease 1)
- NAT14 (N-acetyltransferase 14 (putative))
- TEKT4P2 (tektin 4 pseudogene 2)
- ABHD14B (abhydrolase domain containing 14B)
- H6PD (hexose-6-phosphate dehydrogenase/glucose 1-dehydrogenase)
- RSKR (ribosomal protein S6 kinase related)
- NUDT15 (nudix hydrolase 15)
- DAPK2 (death associated protein kinase 2)
- SMARCAD1 (SNF2 related chromatin remodeling ATPase with DExD box 1)
- WDR73 (WD repeat domain 73)
- ACTMAP (actin maturation protease)
- RBM12B (RNA binding motif protein 12B)
- SLC35A2 (solute carrier family 35 member A2)
- DTX3L (deltex E3 ubiquitin ligase 3L)
- FMO2 (flavin containing dimethylaniline monoxygenase 2)
- TFEC (transcription factor EC)
- ANAPC13 (anaphase promoting complex subunit 13)
- CDKAL1 (CDKAL1 threonylcarbamoyladenosine tRNA methylthiotransferase)
- PDLIM7 (PDZ and LIM domain 7)
- TMEM167A (transmembrane protein 167A)
- HNRNPUL1 (heterogeneous nuclear ribonucleoprotein U like 1)
- GPAT3 (glycerol-3-phosphate acyltransferase 3)
- DCN (decorin)
- RFWD3 (ring finger and WD repeat domain 3)
- EMB (embigin)
- GOLGA6L9 (golgin A6 family like 9)
- PLGLB2 (plasminogen like B2)
- PLGLB1 (plasminogen like B1)
- MIMS1 (mitochondrial inner membrane structural 1)
- CDH1 (cadherin 1)
- AURKA (aurora kinase A)

Link: http://www.targetscan.org/cgi-bin/targetscan/vert_70/targetscan.cgi?mirg=hsa-let-7e
